Organism: Homo sapiens
Source: miEAA, NPInter precursor

microRNAs (7):
hsa-mir-107, hsa-mir-122, hsa-mir-210, hsa-mir-24-1, hsa-mir-29c, hsa-mir-448, hsa-mir-6807

microRNA set: LINC00662
